# endocytotic role of ndk phosphins and dynamin

Organism: Homo sapiens
Source: Harmonizome dataset Biocarta Pathways
Set type: pathway
Association: protein-pathway associations from curated pathways
Measurement: association by literature curation

Genes (16):
- BIN2 (bridging integrator 2)
- DNM1 (dynamin 1)
- EPS15 (epidermal growth factor receptor pathway substrate 15)
- NME2 (NME/NM23 nucleoside diphosphate kinase 2)
- PPP3CC (protein phosphatase 3 catalytic subunit gamma)
- AP2A1 (adaptor related protein complex 2 subunit alpha 1)
- BIN1 (bridging integrator 1)
- SYNJ1 (synaptojanin 1)
- PPP3CA (protein phosphatase 3 catalytic subunit alpha)
- NME1 (NME/NM23 nucleoside diphosphate kinase 1)
- PICALM (phosphatidylinositol binding clathrin assembly protein)
- EPN1 (epsin 1)
- PPP3CB (protein phosphatase 3 catalytic subunit beta)
- CAMK2B (calcium/calmodulin dependent protein kinase II beta)
- SYNJ2 (synaptojanin 2)
- AP2M1 (adaptor related protein complex 2 subunit mu 1)
